Transcription factor: ZNF684 (zinc finger protein 684)
Species: Homo sapiens
Database: ChEA3 tissue library, muscle
Content: genes co-expressed with the factor in samples of this tissue

Co-expressed genes (300):
RPL21P135, RPL7P27, RPL7P32, AC019181.3, RP11-367G18.2, RP11-771F20.1, RPS7P3, RPL7P23, AC079834.1, RP1-273G13.1, RP11-64K12.1, RP11-92K2.2, RP11-146N23.1, RP5-1056L3.3, RP11-564A8.4, RPL7AP34, RPL10AP2, RPL35P2, RPL23AP69, RPL24P4, RP11-553P9.1, CTD-3214H19.12, RP11-253E3.1, RPL13AP3, RP11-627K11.1,
RP11-889L3.1, BPI, CAGE1, RPS6P25, AC096664.1, EEF1A1P1, RPL23P2, RPL10P15, RP3-445O10.1, RPL10AP6, RPL24P2, RPL23AP97, RP11-299L17.1, MYL12BP1, RPS4XP13, RPL6P2, RPL23AP48, RPL13AP6, RPL5P4, RPS7P8, RP11-1H15.1, HMGB1P31, RPL23AP58, RP11-1072C15.1, GAPDHP70,
RPS4XP1, AC111200.2, RP4-814D15.2, ANKRD62, EEF1A1P38, RP11-463O9.1, RP11-553N16.1, CD300LD, SPATA31A7, RP1-89D4.1, EEF1B2P7, AC009245.3, RPS4XP14, RPL13AP20, HMGB1P39, AC091633.2, TMSB4Y, RPL24P8, MNS1, EEF1A1P3, NPM1P33, RPS4XP7, BMS1P15, RPL23AP32, AC105339.1,
RPL7P52, EEF1A1P30, AL023875.1, UBBP4, RP11-234N17.1, AC027612.3, HMGB1P8, PRLHR, ZNF157, RP11-295P9.2, FTH1P7, NOTO, EEF1B2P1, RP11-64K7.1, EEF1A1P8, ANKRD55, BMS1P8, RPS7P11, RPSAP21, FTH1P16, EEF1GP3, AKR1D1, CFHR1, RP11-397E7.1, FBXO4,
HNRNPA1P36, RPL7P36, RPL35P1, BTF3P12, TPT1P4, FBXO36, RP11-643G16.4, SPATA31C1, FTH1P10, RIPPLY3, RPS4XP6, RP11-570L14.1, RPL19P20, RPL7P8, RP11-1348G14.1, GAPDHP72, ST13P15, RPL9P7, DIRAS2, RPL5P9, RPL4P5, RP11-52B19.10, TPM4P1, RPL7P11, NPM1P37,
TPI1P3, TMPRSS11B, C16orf95, HSPB9, ZNF682, RPSAP14, GAPDHP74, RP11-462L8.2, EEF1A1P4, BNIP3P37, RPL24P7, TPT1P10, TERB1, EEF1B2P3, DNAAF6, PARP1P1, RPL23AP18, NME6, RP11-507E23.1, EIF3LP2, AQP6, HNRNPA1P14, ABCC11, RP11-280O24.3, CTD-3105H18.18,
NPM1P27, ST13P13, RP4-604A21.1, AC010412.1, AC022405.1, CTD-2086L14.1, RPSAP53, GAPDHP25, HADHAP1, AC009060.2, RP11-486A14.1, CFHR3, IDNK, RP11-133N21.7, HSPA9P1, YBX1P10, HNRNPLP2, YWHAEP5, TPT1P5, RP4-764D2.1, GAPDHP65, RP11-467H10.1, RPSAP43, EEF1A1P9, RPL5P30,
ZNF876P, CTD-2270N23.1, TPM3P6, RP5-875O13.6, RP11-744H18.1, EIF4BP5, RPL5P23, RPL23AP6, RPL10AP1, SKP1P1, INSL3, RP11-346M5.1, EEF1B2P4, LINC03042, FTH1P8, NPM1P26, RP11-345J4.5, GAPDHP40, RP11-281O15.7, ZNF90P3, PDCD6IPP2, TBC1D27P, AF111168.1, RP11-534L20.4, HMGB1P14,
CTB-33G10.1, RP11-75L1.2, RP11-577H5.1, AC019109.1, CCDC163, TMSB4XP4, GAPDHP27, ZNF257, NPM1P12, RP11-438L7.3, RP11-472I20.5, HMGB1P3, RP11-480I12.9, RPL23AP52, PRR19, RP11-516A11.1, ACTG1P14, RPS4XP16, HSPD1P1, AC017081.1, AC017081.3, EIF3EP1, BNIP3P28, GAPDHP71, FFAR1,
RPL7P49, GRAMD4P7, ATP1B1P1, RPS6P2, STMND1, ALDOAP1, AP006285.1, AP006285.2, EEF1A1P25, ADAM3A, DHX9P1, NPM1P6, RPSAP47, UBBP1, FSAF1, NPM1P42, ATP5F1AP3, HSP90AB4P, TBX6, EEF1GP2, RPL7AP66, DBIL5P2, EEF1DP1, HNRNPA1P16, OR4F13P,
GAPDHP31, EEF1GP5, ATP5PDP4, RPSAP45, HSP90B2P, RP11-219G10.1, EIF3LP1, ZNF230, ASMT, UQCRBP1, RP11-466F5.6, RP11-69M1.3, CEP170P1, UBE3AP2, HSPB1P2, TCP1P1, EIF4BP7, HERC2P10, HMGB1P21, HNRNPA1P50, GAPDHP59, METTL6, CTC-543D15.1, ERICH3, UBA52P7,
CTA-351J1.1, RP11-613H2.2, HSPD1P8, AC017035.2, UGT2B15, ADGRF5P1, RPS11P5, SEC14L4, TPT1P14, GAPDHP20, CTB-52I2.4, RPL5P14, SDR16C6P, VSX1, HMGB1P11, RPSAP6, RPSAP1, RP11-343H5.4, TNPO1P1, GTF2IP5, NPM1P19, RGPD4, TPT1P11, NPM1P25, SERBP1P6
